GO term: molecular adaptor activity
Species: Schizosaccharomyces pombe
Database: Gene Ontology annotations
Description: The binding activity of a molecule that brings together two or more molecules through a selective, non-covalent, often stoichiometric interaction, permitting those molecules to function in a coordinated way.
Identifier: GO:0060090
Synonyms: binding, bridging
Parent terms: is a molecular_function
Child terms with annotated genes: protein-macromolecule adaptor activity (313); DNA-DNA tethering activity (7); membrane-membrane adaptor activity (50)
Aspect: molecular function
Further genes annotated only to more specific terms: 353
Evidence codes: EXP inferred from experiment; IBA biological aspect of ancestor; IDA direct assay; IEA electronic annotation; NAS non-traceable author statement

Genes annotated directly (12):
- ccq1 (shelterin complex HEAT repeat subunit Ccq1): enables, EXP (has input clr3) PMID:17289569
- cph2 (Clr6 histone deacetylase-associated PHD protein-2 Cph2): enables, EXP PMID:37459529
- dss1 (proteasome regulatory particle lid subunit Dss1): enables, EXP PMID:30355493; IBA
- ecm29 (proteasome assembly chaperone Ecm29): enables, IEA; IBA
- lam2 (guanyl-nucleotide exchange factor Lam2): enables, IEA
- nbs1 (Mre11 complex BRCT domain subunit Nbs1): enables, EXP PMID:19804755; EXP PMID:22705791
- pdc1 (protein pdc1): enables, EXP PMID:23319050
- prp45 (mRNA splicing protein Prp45): enables, IDA PMID:26292707
- pst2 (Clr6 histone deacetylase complex subunit Pst2): enables, EXP PMID:37459529
- scd2 (Cdc42 GTPase complex scaffold subunit Scd2): enables, IEA
- taz1 (telomere length regulator): enables, EXP (has input clr3) PMID:17289569
- ugo1 (transport protein Ugo1): enables, NAS

Genes annotated directly: enables, IBA (14):
- atg11 (autophagy associated protein kinase regulator Atg11)
- atg17 (autophagy-associated protein kinase activator Atg17)
- cut4 (anaphase-promoting complex platform subcomplex scaffold subunit Apc1)
- fis1 (protein Fis1)
- not1 (CCR4-Not complex subunit Not1)
- rev1 (deoxycytidyl transferase Rev1)
- sgt2 (SGT2 family TPR repeat-containing protein)
- spn1 (septin Spn1)
- spn2 (septin spn2)
- spn3 (mitotic septin Spn3)
- spn4 (septin Spn4)
- spn5 (meiotic septin Spn5)
- spn6 (septin Spn6)
- spn7 (meiotic septin Spn7)
